SSX6P (Homo sapiens): relations recorded in curated interaction databases

SSX6P interacts with CELSR1 (BioGRID) [PMID 33961781]; CELSR2 (BioGRID) [PMID 33961781]; FAT3 (BioGRID) [PMID 33961781]; MDM2 (BioGRID) [PMID 33961781]; PLEC (IntAct/BioGRID) [PMID 30021884]; SSX2 (IntAct/BioGRID) [PMID 28514442, 33961781]; SSX2B (IntAct/BioGRID) [PMID 28514442, 33961781]; TRMT11 (BioGRID) [PMID 33961781].